Disease: submandibular gland disease
Species: Mus musculus
Database: Alliance of Genome Resources disease annotations
Description: Diseases involving the SUBMANDIBULAR GLAND.
Identifier: DOID:12897
Synonyms: submandibular gland diseases
Parent terms: is a salivary gland disease
Evidence codes: IEA electronic annotation

Associated genes (1):
- Fn1 (fibronectin 1): marker via orthology, IEA based on Fn1 (Rno)
